Organism: Homo sapiens
Source: Probes & Drugs

Targets (33):
- ACHE (acetylcholinesterase (Yt blood group)): biochemical pActivity 5.19
- AKR1B1 (aldo-keto reductase family 1 member B): biochemical pActivity 5.32
- ALDH1A1 (aldehyde dehydrogenase 1 family member A1): biochemical pActivity 4.9
- CES2 (carboxylesterase 2): biochemical pActivity 6.7
- EPAS1 (endothelial PAS domain protein 1): cellular pActivity 5.84
- FBXO3 (F-box protein 3): biochemical pActivity 4.93
- FTL (ferritin light chain): biochemical pActivity 4.3
- GDI1 (GDP dissociation inhibitor 1): biochemical pActivity 5.03
- HIF1A (hypoxia inducible factor 1 subunit alpha): cellular pActivity 5.84
- IDO1 (indoleamine 2,3-dioxygenase 1): biochemical pActivity 5.0
- KDM1A (lysine demethylase 1A): biochemical pActivity 5.04
- KDM4E (lysine demethylase 4E): biochemical pActivity 4.75
- KMT2A (lysine methyltransferase 2A): biochemical pActivity 4.68
- L3MBTL1 (L3MBTL histone methyl-lysine binding protein 1): biochemical pActivity 4.75
- MAPT (microtubule associated protein tau): biochemical pActivity 5.48
- MEN1 (menin 1): biochemical pActivity 4.68
- NPSR1 (neuropeptide S receptor 1): biochemical pActivity 4.6
- NSD1 (nuclear receptor binding SET domain protein 1): biochemical pActivity 5.46
- POLB (DNA polymerase beta): biochemical pActivity 4.65
- PTPN1 (protein tyrosine phosphatase non-receptor type 1): biochemical pActivity 4.47
- PTPN11 (protein tyrosine phosphatase non-receptor type 11): biochemical pActivity 4.64
- PTPN2 (protein tyrosine phosphatase non-receptor type 2): biochemical pActivity 4.25
- PTPN6 (protein tyrosine phosphatase non-receptor type 6): biochemical pActivity 4.4
- PTPN9 (protein tyrosine phosphatase non-receptor type 9): biochemical pActivity 4.23
- PTPRC (protein tyrosine phosphatase receptor type C): biochemical pActivity 4.38
- PTPRF (protein tyrosine phosphatase receptor type F): biochemical pActivity 4.43
- RECQL (RecQ like helicase): biochemical pActivity 4.4
- REP: biochemical pActivity 5.32; cellular pActivity 5.87
- SKA: biochemical pActivity 5.12
- STAT3 (signal transducer and activator of transcription 3): cellular pActivity 5.34
- TDO2 (tryptophan 2,3-dioxygenase): biochemical pActivity 5.01
- TGR: biochemical pActivity 5.4
- THRB (thyroid hormone receptor beta): biochemical pActivity 4.3

Compound: CRYPTOTANSHINONE
